Organism: Xenopus tropicalis
Source: Gene Ontology annotations
Aspect: biological process
Evidence codes: IBA biological aspect of ancestor; IEA electronic annotation

Genes annotated directly (1):
- gabbr1: acts upstream of or within, IEA | involved in, IBA

Genes annotated directly: acts upstream of or within, IEA (6):
gabra1 gabra2 gabra5 gabrd gabrg2 gabrg3

Genes annotated directly: involved in, IBA (7):
- gabbr2
- LOC100488276 (inactive phospholipase C-like protein 2)
- plcl1 (phospholipase C like 1 (inactive))
- gnai2 (guanine nucleotide binding protein (G protein), alpha inhibiting activity polypeptide 2)
- gpr156 (G protein-coupled receptor 156)
- shisa7 (shisa family member 7)
- plcl2 (phospholipase C like 2)

GO term: gamma-aminobutyric acid signaling pathway
The series of molecular signals generated by the binding of gamma-aminobutyric acid (GABA, 4-aminobutyrate), an amino acid which acts as a neurotransmitter in some organisms, to its receptor on the surface of a target cell.
Identifier: GO:0007214
Synonyms: 4-aminobutanoate signaling pathway; 4-aminobutanoate signalling pathway; 4-aminobutyrate signaling pathway; 4-aminobutyrate signalling pathway; GABA signaling pathway; GABA signalling pathway
Parent terms: is a cell-cell signaling
